Phenotype: sensitive to FR901464
Species: Schizosaccharomyces pombe
Database: PomBase single-locus phenotype annotations
Description: A phenotype observed in the vegetative growth phase of the life cycle in which cells show increased sensitivity to FR901464. Cells stop growing (and may die) at a concentration of FR901464 that allows wild type cells to grow.
Identifier: FYPO:0003856
Synonyms: hypersensitive to FR901464; sensitive to FR901464 during vegetative growth
Parent terms: is a increased sensitivity to chemical during vegetative growth

Genes whose perturbation gives this phenotype (1):
- pmd1 (leptomycin transmembrane transporter Pmd1): pmd1delta (deletion, cell growth assay) PMID:21340088
